Relations of Homo sapiens ZNF746 in MSigDB transcription factor motif sets, through Pathway Commons

ZNF746 has its expression controlled by MYB; TCF3; ZEB1.